Phenotype: Perimembranous ventricular septal defect
Species: Homo sapiens
Database: Human Phenotype Ontology gene annotations
Description: A ventricular septal defect that is confluent with and involves the membranous septum and is bordered by an atrioventricular valve, not including the type 3 VSDs.
Identifier: HP:0011682
Synonyms: Conoventricular ventricular septal defect; Membranous ventricular septal defect; Paramembranous ventricular septal defect; Perimembraneous ventricular septal defect; Type 2 ventricular septal defect
Parent terms: is a Ventricular septal defect

Genes with this phenotype in their diseases (29):
- ALG8 (ALG8 alpha-1,3-glucosyltransferase): ALG8-congenital disorder of glycosylation (OMIM:608104, 1/3)
- ATRX (ATRX chromatin remodeler): alpha-thalassemia/impaired intellectual development syndrome, X-linked (OMIM:301040)
- BMP2 (bone morphogenetic protein 2): short stature, facial dysmorphism, and skeletal anomalies with or without cardiac anomalies 1 (OMIM:617877)
- CALM3 (calmodulin 3): long QT syndrome 16 (OMIM:618782, 1/1)
- CHD3 (chromodomain helicase DNA binding protein 3): Snijders Blok-Campeau syndrome (OMIM:618205, 1/35)
- CIROZ (ciliated left-right organizer protein containing ZP-N domains): visceral heterotaxy 14 (OMIM:621080, 1/5)
- CITED2 (Cbp/p300 interacting transactivator with ED-rich tail 2): ventricular septal defect 2 (OMIM:614431, 1/1)
- CLXN (calaxin): ciliary dyskinesia, primary, 53 (OMIM:620642, 1/3)
- COG7 (component of oligomeric golgi complex 7): COG7-congenital disorder of glycosylation (OMIM:608779, 2/3)
- CREBBP (CREB binding lysine acetyltransferase): Rubinstein-Taybi syndrome due to CREBBP mutations (OMIM:180849, 1/5)
- EP300 (EP300 lysine acetyltransferase): Rubinstein-Taybi syndrome due to CREBBP mutations (OMIM:180849, 1/5)
- ERI1 (exoribonuclease 1): Hoxha-Aliu syndrome (OMIM:620662, 1/1)
- FDXR (ferredoxin reductase): multiple mitochondrial dysfunctions syndrome 9B (OMIM:620887, 1/1)
- FH (fumarate hydratase): fumaric aciduria (OMIM:606812, 1/2)
- GATA6 (GATA binding protein 6): heart defects, congenital, and other congenital anomalies (OMIM:600001, 1/15)
- GJA5 (gap junction protein alpha 5): chromosome 1q21.1 deletion syndrome (OMIM:612474, 1/21)
- GJA8 (gap junction protein alpha 8): chromosome 1q21.1 deletion syndrome (OMIM:612474, 1/21)
- HYAL2 (hyaluronidase 2): Muggenthaler-Chowdhury-Chioza syndrome (OMIM:621063, 1/6)
- MEIS2 (Meis homeobox 2): cardiac malformation, cleft lip/palate, microcephaly, and digital anomalies (OMIM:600987, 1/1)
- MYH7 (myosin heavy chain 7): dilated cardiomyopathy 1S (OMIM:613426, 1/4)
- NAA10 (N-alpha-acetyltransferase 10, NatA catalytic subunit): Ogden syndrome (OMIM:300855, 1/8)
- NDUFB7 (NADH:ubiquinone oxidoreductase subunit B7): mitochondrial complex I deficiency, nuclear type 39 (OMIM:620135, 1/1)
- NDUFC2 (NADH:ubiquinone oxidoreductase subunit C2): mitochondrial complex I deficiency, nuclear type 36 (OMIM:619170, 1/3)
- NUP188 (nucleoporin 188): sandestig-stefanova syndrome (OMIM:618804, 1/2)
- PUF60 (poly(U) binding splicing factor 60): Intellectual disability-cardiac anomalies-short stature-joint laxity syndrome (ORPHA:508498, occasional)
- RAD21 (RAD21 cohesin complex component): Mungan syndrome (OMIM:611376, 1/3)
- SEC31A (SEC31 homolog A, COPII component): neurodevelopmental disorder with spastic quadriplegia, optic atrophy, seizures, and structural brain anomalies (OMIM:618651, 1/2)
- TBX5 (T-box transcription factor 5): Holt-Oram syndrome (OMIM:142900, 9/80)
- THOC6 (THO complex subunit 6): THOC6-related developmental delay-microcephaly-facial dysmorphism syndrome (ORPHA:363444, occasional)
